maturation of LSU-rRNA
Candida albicans SC5314, Gene Ontology annotations

Any process involved in the maturation of a precursor Large SubUnit (LSU) ribosomal RNA (rRNA) molecule into a mature LSU-rRNA molecule.

Identifier: GO:0000470
Parent terms: is a rRNA processing; part of ribosomal large subunit biogenesis
Child terms with annotated genes: maturation of LSU-rRNA from tricistronic rRNA transcript (SSU-rRNA, 5.8S rRNA, LSU-rRNA) (18)
Aspect: biological process
Evidence codes: IBA biological aspect of ancestor; IEA electronic annotation

Genes annotated directly (1):
- RPF2 (rRNA-binding ribosome biosynthesis protein): acts upstream of or within, IEA

Genes annotated directly: involved in, IBA (12):
- CAALFM_CR07080WA (translation initiation factor 6)
- CAALFM_C306160CA (uncharacterized protein)
- RPL8B (60S ribosomal protein eL8)
- RPF1 (rRNA-binding ribosome biosynthesis protein)
- RRP15 (Rrp15p)
- LAS1 (rRNA-processing protein)
- CAALFM_C306390WA (uncharacterized protein)
- CAALFM_C208840WA (RNA methylation protein)
- NSA2
- RPL82 (60S ribosomal protein eL8)
- CAALFM_CR04170WA (rRNA (cytosine-C5-)-methyltransferase)
- MAK16 (ribosome biosynthesis protein)

Further genes annotated to more specific terms (17):
CAALFM_C105720WA CAALFM_C204120CA CAALFM_C207040WA CAALFM_C405330CA CAALFM_C504480CA CAALFM_C602380WA CAALFM_CR06450WA CAALFM_CR07310WA ERB1 HAS1 HIT1 PES1 RPL35 RPL37B RPL7 SPB1 SSF1
